ATXN3
Homo sapiens, miEAA, miRTarBase mature

microRNAs (113):
- hsa-miR-6843-3p
- hsa-miR-4514
- hsa-miR-3174
- hsa-miR-450a-1-3p
- hsa-miR-377-5p
- hsa-miR-603
- hsa-miR-5580-3p
- hsa-miR-616-5p
- hsa-miR-4781-3p
- hsa-miR-3170
- hsa-miR-1910-3p
- hsa-miR-193b-5p
- hsa-miR-3672
- hsa-miR-6511a-5p
- hsa-miR-4442
- hsa-miR-4753-3p
- hsa-miR-887-5p
- hsa-miR-1247-3p
- hsa-miR-6073
- hsa-miR-4435
- hsa-miR-6499-3p
- hsa-miR-6513-5p
- hsa-miR-588
- hsa-miR-7106-5p
- hsa-miR-190a-3p
- hsa-miR-6891-3p
- hsa-miR-6768-5p
- hsa-miR-769-5p
- hsa-miR-197-3p
- hsa-miR-6838-3p
- hsa-miR-5002-5p
- hsa-miR-1250-3p
- hsa-miR-30c-1-3p
- hsa-miR-6890-5p
- hsa-miR-1264
- hsa-miR-6864-3p
- hsa-miR-6799-5p
- hsa-miR-4537
- hsa-miR-6516-5p
- hsa-miR-3978
- hsa-miR-329-3p
- hsa-miR-7162-3p
- hsa-miR-548az-5p
- hsa-miR-130b-5p
- hsa-miR-6807-5p
- hsa-miR-6765-3p
- hsa-miR-142-3p
- hsa-miR-6077
- hsa-miR-409-3p
- hsa-miR-153-5p
- hsa-miR-921
- hsa-miR-3913-5p
- hsa-miR-3190-3p
- hsa-miR-3689d
- hsa-miR-30c-2-3p
- hsa-miR-3187-3p
- hsa-miR-6072
- hsa-miR-371b-5p
- hsa-miR-548s
- hsa-miR-3622b-3p
- hsa-miR-33a-3p
- hsa-miR-7847-3p
- hsa-miR-3622a-3p
- hsa-miR-4528
- hsa-miR-670-3p
- hsa-miR-8485
- hsa-miR-3122
- hsa-miR-5011-5p
- hsa-miR-3714
- hsa-miR-3663-5p
- hsa-miR-1288-5p
- hsa-miR-4789-5p
- hsa-miR-455-3p
- hsa-miR-4786-5p
- hsa-miR-4540
- hsa-miR-5694
- hsa-miR-372-5p
- hsa-miR-4799-5p
- hsa-miR-642a-3p
- hsa-miR-155-3p
- hsa-miR-373-5p
- hsa-miR-4755-3p
- hsa-miR-362-3p
- hsa-miR-4701-5p
- hsa-miR-149-3p
- hsa-miR-377-3p
- hsa-miR-4716-5p
- hsa-miR-548t-5p
- hsa-miR-7-5p
- hsa-miR-4789-3p
- hsa-miR-6848-3p
- hsa-miR-4436b-5p
- hsa-miR-548n
- hsa-miR-371a-5p
- hsa-miR-6134
- hsa-miR-6785-5p
- hsa-miR-6509-3p
- hsa-miR-4728-5p
- hsa-miR-4433a-3p
- hsa-miR-6855-5p
- hsa-miR-3941
- hsa-miR-1277-5p
- hsa-miR-6079
- hsa-miR-6086
- hsa-miR-1238-3p
- hsa-miR-642b-3p
- hsa-miR-6883-5p
- hsa-miR-6851-5p
- hsa-miR-548l
- hsa-miR-6788-5p
- hsa-miR-4692
- hsa-miR-6131
- hsa-miR-382-5p
